# GOBP_NEGATIVE_REGULATION_OF_RECEPTOR_GUANYLYL_CYCLASE_SIGNALING_PATHWAY

Organism: Homo sapiens
Source: MSigDB 2026.2.Hs, GO biological process

negative regulation of receptor guanylyl cyclase signaling pathway

Members (5):
- MTNR1B (melatonin receptor 1B)
- PDE10A (phosphodiesterase 10A)
- PDE11A (phosphodiesterase 11A)
- PDE2A (phosphodiesterase 2A)
- THBS1 (thrombospondin 1)

Exact source: GO:0010754
